# negative regulation of innate immune response (GO:0045824)

Organism: Mus musculus
Source: miEAA, GO Annotations mature

microRNAs (1):
mmu-miR-99a-5p
